Organism: Saccharomyces cerevisiae S288C
Source: Saccharomyces Genome Database phenotype annotations

Genes whose perturbation gives this phenotype (2):
- HSP104 (chaperone ATPase HSP104): dominant negative, classical genetics, assay loss of lactate utilization, and sucrose fermentation abilities PMID:19219034
- SIS1 (type II HSP40 co-chaperone SIS1): reduction of function, classical genetics, decreased propagation of the weak [PSI+] strain, based on lack of nonsense suppression PMID:32497100; reduction of function, classical genetics, slight reduction in propagation of both low and high [RNQ+] strains, based on a loss of SDS-resistan PMID:32497100; reduction of function, classical genetics, decreased propagation of both weak and strong [PSI+] strains, based on lack of nonsense suppression PMID:32497100; 1 more

Phenotype: prion inheritance: decreased
The transmission of prions from a mother cell to a daughter cell during budding.
